# GO0016747 transferase activity transferring acyl groups other than amino acyl groups

Organism: Mus musculus
Source: miEAA, miRWalk GO mature

microRNAs (9):
mmu-miR-17-5p, mmu-miR-15a-5p, mmu-miR-9-5p, mmu-miR-124-3p, mmu-miR-362-5p, mmu-miR-149-5p, mmu-miR-181a-5p, mmu-miR-136-5p, mmu-miR-297a-5p
